Organism: Caenorhabditis elegans
Source: WormEnrichr library GO Biological Process AutoRIF Predicted zscore
Set type: genes predicted for the term from their co-expression with genes already linked to it

Genes (200):
unc-53, madd-2, cdh-3, lrk-1, aex-3, cfi-1, toe-4, fmi-1, Y67D8C.9, syd-9, dpy-21, F33G12.6, rsf-1, egl-19, let-526, ephx-1, gei-4, ttyh-1, ceh-6, F54C8.6, mab-20, F46H5.4, K09F5.6, kpc-1, nlr-1,
gpb-1, efn-4, ctbp-1, Y43F8C.3, zfh-2, vab-3, tag-278, che-3, F25F8.1, plx-2, rpm-1, cam-1, cdh-9, F10G8.8, myrf-2, mec-8, jac-1, dpy-27, spc-1, ptp-1, Y75B8A.6, unc-5, sma-1, egl-30, daf-19,
F52G3.1, eri-12, shn-1, rig-3, ptp-3, syd-1, B0198.3, sad-1, rga-2, sup-37, set-16, F38B6.6, T28D6.4, C35E7.4, syd-2, apl-1, unc-6, ceh-20, dpy-22, dlg-1, nab-1, ldb-1, afd-1, ptrg-1, ttx-1,
fln-2, lron-11, hbl-1, R03H10.2, crb-1, dep-1, kal-1, pha-4, tol-1, ztf-6, bam-2, ebax-1, alg-1, unc-44, igcm-3, tln-1, fmil-1, lin-59, unc-2, nsy-1, Y39G10AR.11, rga-9, C29H12.6, elks-1, unc-70,
F11D5.1, unc-33, nrx-1, F26F12.3, igcm-2, hst-3.2, hmr-1, anoh-2, W01C8.5, F53B3.5, ced-11, chd-3, mig-38, atf-2, F20C5.6, attf-4, igcm-1, gap-2, sma-9, F07A5.4, cwn-1, mapk-15, C14A11.2, wdfy-3, cbp-1,
cnt-2, set-19, chts-1, dip-2, mig-10, exc-7, C02B10.3, hlb-1, vab-15, F28E10.1, cdh-1, C06B8.7, din-1, dgn-1, egl-27, ptrn-1, ddr-1, zag-1, dys-1, scd-1, gogo-1, aat-3, sup-26, unc-83, F14B4.1,
lgl-1, ddr-2, bug-1, mig-15, ZK287.1, agr-1, apa-2, toca-1, atgp-1, jnk-1, osg-1, sdn-1, W03G11.4, jmjd-3.1, miz-1, ajm-1, daf-3, ncx-3, dex-1, magi-1, chd-7, klc-2, syg-1, syg-2, sax-3,
gei-8, lrch-1, egl-46, zfp-1, F47G4.4, clc-6, max-1, lrp-2, ifa-3, Y64G10A.7, coh-1, cdh-4, F54E4.3, grdn-1, cls-3, lin-17, rig-1, slo-1, zoo-1, arrd-4, ncam-1, clec-78, unc-73, ten-1, lad-2

Set: motor neuron axon guidance (GO:0008045)
